NFKB2 (Homo sapiens): relations recorded in curated interaction databases

NFKB2 interacts with AIFM1 (IntAct) [PMID 14743216]; ALOX5 (IntAct/BioGRID) [PMID 28514442, 33961781]; ANKHD1 (HPRD) [PMID 14743216]; ANKRD28 (BioGRID) [PMID 35831314]; ASB2 (IntAct/BioGRID) [PMID 28514442, 33961781]; ATAD3B (BioGRID) [PMID 27609421]; ATF2 (BIND) [PMID 15546613]; ATG16L1 (BioGRID) [PMID 30196744]; ATP1A1 (BioGRID) [PMID 35681168]; BCL3 (BIND/IntAct/BioGRID/HPRD) [PMID 8453667, 11707390, 14678988, 15469820, 20558726, 20800578 and 2 more]; BIRC2 (IntAct/BioGRID) [PMID 23524849]; BTRC (IntAct/BioGRID/HPRD) [PMID 11994270, 14676825, 15140882, 16303288, 18617892, 22388891 and 1 more]; CAD (IntAct) [PMID 14743216]; CALM2 (IntAct) [PMID 14743216]; CCAR2 (IntAct) [PMID 14743216]; CCNF (BioGRID) [PMID 36114006]; CCT8L2 (BioGRID) [PMID 33961781]; CDC5L (IntAct) [PMID 20467437]; CFTR (IntAct) [PMID 36012204]; CHUK (IntAct/DIP/BioGRID/HPRD) [PMID 14743216, 15140882, 16303288, 16651533, 17563756]; CLTC (IntAct) [PMID 14743216]; COMMD1 (IntAct/BioGRID) [PMID 15799966]; COMMD10 (IntAct) [PMID 15799966]; COMMD2 (IntAct/BioGRID) [PMID 15799966]; COPB2 (BioGRID/HPRD) [PMID 14743216, 35831314].
NFKB2 interacts with CTBP2 (BioGRID) [PMID 30585266]; CTNNB1 (BIND) [PMID 15592430, 15829968]; CUL1 (BioGRID/HPRD) [PMID 14743216, 35831314]; CUL3 (BioGRID) [PMID 35563538]; CUL4A (BioGRID) [PMID 30945288]; CUL4B (BioGRID) [PMID 30945288]; DAP3 (IntAct) [PMID 14743216]; DDX21 (IntAct) [PMID 14743216]; DDX3X (IntAct/DIP/BioGRID/HPRD) [PMID 14743216, 35831314]; DEF6 (IntAct/BioGRID) [PMID 26186194, 28514442, 33961781]; DHX9 (IntAct) [PMID 14743216]; DNAJA1 (IntAct/BioGRID) [PMID 14743216, 35831314]; DNAJA3 (IntAct) [PMID 14743216]; DPF2 (BioGRID) [PMID 20460684]; E2F1 (BIND) [PMID 10766737, 11799067]; E2F3 (BIND) [PMID 10766737]; E2F4 (BIND) [PMID 10766737, 11799067, 15525513, 15782160]; EEF1A2 (IntAct) [PMID 14743216]; EEF1AKMT3 (BioGRID) [PMID 33961781]; EFTUD2 (IntAct) [PMID 14743216]; EPRS1 (IntAct) [PMID 14743216]; EPS8 (IntAct/BioGRID) [PMID 21988832]; ESR1 (IntAct) [PMID 25604459]; ESR2 (IntAct/BioGRID) [PMID 25604459, 29509190]; ETS1 (IntAct/DIP) [PMID 26389665].
NFKB2 interacts with ETS2 (IntAct/DIP) [PMID 26389665]; FASN (IntAct) [PMID 14743216]; FBP1 (BioGRID) [PMID 32041737]; FBXW11 (BioGRID/HPRD) [PMID 14743216, 22017875, 25332235, 25515538, 25900982, 28004927 and 1 more]; FBXW7 (DIP/BioGRID/HPRD) [PMID 14743216, 22388891, 22864569, 25720964, 32350066, 33658012]; FSCN1 (BioGRID) [PMID 31298480]; GEMIN4 (IntAct) [PMID 14743216]; GLG1 (IntAct/DIP/BioGRID/HPRD) [PMID 14743216, 35831314]; GSK3A (BioGRID) [PMID 36779422]; GSK3B (BioGRID) [PMID 36779422]; GTF2I (IntAct/DIP/BioGRID/HPRD) [PMID 14743216, 35831314]; GTF3C1 (IntAct) [PMID 14743216]; H2BC3 (IntAct) [PMID 14743216]; HADHA (IntAct) [PMID 14743216]; HADHB (IntAct) [PMID 14743216]; HDAC4 (HPRD) [PMID 12917325]; HDAC5 (HPRD) [PMID 12917325]; HIF1AN (IntAct/BioGRID) [PMID 26972000, 28514442, 33961781]; HNRNPC (IntAct) [PMID 14743216]; HNRNPM (IntAct) [PMID 14743216]; HNRNPU (IntAct) [PMID 14743216]; HSP90AA1 (IntAct) [PMID 14743216]; HSPA1L (IntAct) [PMID 14743216]; HSPA5 (IntAct) [PMID 14743216]; HSPA8 (IntAct) [PMID 14743216].
NFKB2 interacts with HSPA9 (IntAct) [PMID 14743216]; HULC (BioGRID) [PMID 32572027]; IARS1 (IntAct) [PMID 14743216]; IKBKB (IntAct/DIP/BioGRID/HPRD) [PMID 14743216, 35831314]; IKBKE (HPRD) [PMID 14743216]; IKBKG (IntAct/DIP/BioGRID/HPRD) [PMID 14743216]; ILF2 (IntAct) [PMID 14743216]; IQGAP1 (IntAct) [PMID 14743216]; IQGAP2 (BioGRID/HPRD) [PMID 14743216, 35831314]; JUN (BIND) [PMID 15546613, 16007074]; KAT5 (BIND) [PMID 15829968]; KLC3 (IntAct/BioGRID) [PMID 26496610]; KPNA2 (BioGRID/HPRD) [PMID 14743216, 35831314]; KPNA3 (BioGRID/HPRD) [PMID 14743216, 35831314]; LPAR6 (HPRD) [PMID 14743216]; LRPPRC (BioGRID/HPRD) [PMID 14743216, 35831314]; LTBR (IntAct) [PMID 20818435]; MAP1LC3B (BioGRID) [PMID 29149599]; MAP3K14 (IntAct/DIP/BioGRID/HPRD) [PMID 11239468, 14743216, 17563756, 30833792, 31980649, 32707033]; MAP3K8 (IntAct/DIP/BioGRID/HPRD) [PMID 14743216, 25852190]; MARS1 (IntAct) [PMID 14743216]; MATR3 (IntAct) [PMID 14743216]; MBD2 (BIND) [PMID 14633992]; MBD3 (BIND) [PMID 14633992]; MCC (HPRD) [PMID 14743216].
NFKB2 interacts with MEN1 (DIP/BioGRID/HPRD) [PMID 11526476]; MOV10 (BioGRID) [PMID 22658674]; MTDH (BioGRID) [PMID 22199357]; MTIF2 (BioGRID/HPRD) [PMID 14743216, 35831314]; MTX2 (HPRD) [PMID 14743216]; MYBBP1A (IntAct) [PMID 14743216]; MYC (BioGRID) [PMID 29467282, 36424410]; MYL9 (HPRD) [PMID 14743216]; NCL (IntAct) [PMID 14743216]; NFKB1 (IntAct/DIP/BioGRID/HPRD) [PMID 8413211, 14743216, 15169888, 15660126, 21988832, 25609649 and 4 more]; NFKBIA (IntAct/DIP/BioGRID/HPRD) [PMID 14743216, 20211142, 26186194, 26496610, 28514442, 32912968 and 3 more]; NFKBIB (IntAct/DIP/BioGRID/HPRD) [PMID 14743216, 26186194, 28514442, 33961781, 35831314]; NFKBID (IntAct/BioGRID) [PMID 28514442, 33961781]; NFKBIE (BIND/IntAct/DIP/BioGRID/HPRD) [PMID 9135156, 9315679, 14743216]; NFKBIZ (IntAct/BioGRID) [PMID 20211142]; NKRF (BioGRID/HPRD) [PMID 10562553]; NPAS1 (BioGRID) [PMID 33961781]; NR3C1 (BioGRID/HPRD) [PMID 7823959]; NR5A1 (HPRD) [PMID 12917325]; NRF1 (BIND) [PMID 15525513]; NXF1 (BioGRID) [PMID 22658674]; PABPC1 (IntAct) [PMID 14743216]; PADI3 (IntAct/BioGRID) [PMID 28514442, 33961781]; PARP1 (IntAct) [PMID 14743216]; PDCD2 (HPRD) [PMID 14743216].
NFKB2 interacts with PIP (BioGRID) [PMID 33961781]; POLR1A (BioGRID) [PMID 35831314]; POLR1B (BioGRID/HPRD) [PMID 14743216, 35831314]; POLR1D (HPRD) [PMID 14743216]; POLR1E (BioGRID/HPRD) [PMID 14743216, 35831314]; POLR1G (BioGRID/HPRD) [PMID 14743216, 35831314]; POLR2H (BioGRID/HPRD) [PMID 14743216, 35831314]; POLR2L (HPRD) [PMID 14743216]; POLRMT (IntAct) [PMID 14743216]; PPP1R13L (BioGRID) [PMID 29743530, 33961781]; PPP6C (BioGRID/HPRD) [PMID 14743216, 35831314]; PPP6R1 (BioGRID/HPRD) [PMID 14743216, 35831314]; PRKDC (IntAct) [PMID 14743216]; PRKN (BioGRID) [PMID 35256949]; PRPF8 (IntAct) [PMID 14743216]; PSG11 (BioGRID) [PMID 33961781]; PSMD11 (BioGRID/HPRD) [PMID 12185077]; RAB11FIP5 (BioGRID) [PMID 27609421]; RARS1 (IntAct) [PMID 14743216]; RASAL2 (HPRD) [PMID 14743216]; RBBP7 (BioGRID) [PMID 35831314]; RBL2 (BIND) [PMID 15525513]; REL (IntAct/DIP/BioGRID/HPRD) [PMID 8152812, 8413211, 14743216, 26186194, 27609421, 28514442 and 3 more]; RELA (IntAct/DIP/BioGRID/HPRD) [PMID 8152812, 8413211, 14743216, 16009713, 16940413, 27609421 and 3 more]; RELB (IntAct/DIP/BioGRID/HPRD) [PMID 12505990, 12709443, 12840022, 14678988, 14743216, 20126461 and 6 more].
NFKB2 interacts with RFXANK (BioGRID) [PMID 33961781]; RPL11 (IntAct) [PMID 14743216]; RPL13 (IntAct) [PMID 14743216]; RPL18 (IntAct) [PMID 14743216]; RPL30 (IntAct/DIP/BioGRID/HPRD) [PMID 14743216, 35831314]; RPL6 (IntAct/DIP/BioGRID/HPRD) [PMID 14743216, 35831314]; RPL7 (IntAct) [PMID 14743216]; RPL7A (IntAct) [PMID 14743216]; RPLP0P6 (IntAct) [PMID 14743216]; RPLP2 (IntAct) [PMID 14743216]; RPP14 (HPRD) [PMID 14743216]; RPS10 (IntAct) [PMID 14743216]; RPS11 (IntAct) [PMID 14743216]; RPS13 (IntAct/DIP/BioGRID/HPRD) [PMID 14743216]; RPS14 (IntAct) [PMID 14743216]; RPS15A (IntAct) [PMID 14743216]; RPS16 (IntAct) [PMID 14743216]; RPS18 (IntAct) [PMID 14743216]; RPS19 (IntAct) [PMID 14743216]; RPS24 (IntAct) [PMID 14743216]; RPS27 (IntAct) [PMID 14743216]; RPS3 (IntAct) [PMID 14743216]; RPS3A (IntAct) [PMID 14743216]; RPS4X (IntAct) [PMID 14743216]; RPS5 (IntAct) [PMID 14743216].
NFKB2 interacts with RPS8 (IntAct) [PMID 14743216]; RUVBL2 (BIND) [PMID 15829968]; SCARB2 (IntAct/BioGRID) [PMID 30833792]; SEC16A (DIP/BioGRID) [PMID 14743216, 35831314]; SEC61A1 (BioGRID) [PMID 27609421]; SERPINB13 (BIND) [PMID 15829968]; SFPQ (IntAct) [PMID 14743216]; SIN3A (HPRD) [PMID 17962807]; SKP1 (BioGRID/HPRD) [PMID 14743216, 35831314]; SP1 (BioGRID) [PMID 7933095]; SPAG9 (BioGRID) [PMID 35831314]; STAT3 (BioGRID) [PMID 16651533, 25771405]; STMN2 (HPRD) [PMID 14743216]; SUMO1 (IntAct) [PMID 18617892]; TAF1 (BIND) [PMID 15988478]; TBK1 (BioGRID) [PMID 14743216]; TIMM50 (IntAct) [PMID 14743216]; TIMM8A (BioGRID) [PMID 27609421]; TNFAIP3 (BioGRID) [PMID 24008839]; TNFSF13B (IntAct/BioGRID) [PMID 30833792]; TNIP1 (HPRD) [PMID 14743216]; TNIP2 (IntAct/DIP/BioGRID/HPRD) [PMID 14743216, 27609421]; TOP3B (BioGRID) [PMID 35748872]; TP53 (BioGRID) [PMID 32807901]; TP63 (BIND) [PMID 15944736].
NFKB2 interacts with TRIM67 (BioGRID) [PMID 36215168]; TSC22D3 (BioGRID/HPRD) [PMID 11468175]; TSG101 (BioGRID) [PMID 19542561]; TUBA1A (IntAct) [PMID 14743216]; TUBA3C (IntAct) [PMID 14743216]; TUBA3D (IntAct) [PMID 14743216]; TUBB (IntAct) [PMID 14743216]; TUBB4A (IntAct) [PMID 14743216]; TUBB6 (IntAct) [PMID 14743216]; UBB (IntAct) [PMID 14743216]; UBC (IntAct) [PMID 18617892]; USP2 (BioGRID/HPRD) [PMID 14743216]; USP32 (BioGRID) [PMID 33961781]; USP9X (IntAct/DIP/HPRD) [PMID 14743216]; VCP (BioGRID) [PMID 23383273]; VDR (BioGRID) [PMID 26269414]; VHL (BioGRID) [PMID 35159281]; XPO1 (BioGRID) [PMID 26673895]; XRCC5 (IntAct) [PMID 14743216]; ZHX2 (BioGRID) [PMID 30026228]; ZRANB1 (BioGRID) [PMID 35944360].
NFKB2 is in a complex with ANKRD28 (CORUM) [PMID 14743216]; BTRC (CORUM) [PMID 14743216]; CHUK (CORUM) [PMID 14743216]; COPB2 (CORUM) [PMID 14743216]; CUL1 (CORUM) [PMID 14743216]; DDX3X (CORUM) [PMID 14743216]; FBXW11 (CORUM) [PMID 14743216]; FBXW7 (CORUM) [PMID 14743216]; GLG1 (CORUM) [PMID 14743216]; GTF2I (CORUM) [PMID 14743216]; IKBKB (CORUM) [PMID 14743216]; IKBKE (CORUM) [PMID 14743216]; IKBKG (CORUM) [PMID 14743216]; IQGAP2 (CORUM) [PMID 14743216]; KPNA2 (CORUM) [PMID 14743216]; KPNA3 (CORUM) [PMID 14743216]; LRPPRC (CORUM) [PMID 14743216]; MAP3K14 (CORUM) [PMID 14743216]; MAP3K8 (CORUM) [PMID 14743216]; MCC (CORUM) [PMID 14743216]; MTIF2 (CORUM) [PMID 14743216]; NFKB1 (CORUM) [PMID 14743216, 15782119]; NFKBIA (CORUM) [PMID 14743216]; NFKBIB (CORUM) [PMID 14743216]; NFKBIE (CORUM) [PMID 14743216].
NFKB2 is in a complex with PDCD2 (CORUM) [PMID 14743216]; POLR1A (CORUM) [PMID 14743216]; POLR1B (CORUM) [PMID 14743216]; POLR1D (CORUM) [PMID 14743216]; POLR1E (CORUM) [PMID 14743216]; POLR1G (CORUM) [PMID 14743216]; POLR2H (CORUM) [PMID 14743216]; POLR2L (CORUM) [PMID 14743216]; PPP6C (CORUM) [PMID 14743216]; PPP6R1 (CORUM) [PMID 14743216]; PPP6R2 (CORUM) [PMID 14743216]; RASAL2 (CORUM) [PMID 14743216]; REL (CORUM) [PMID 14743216, 15782119]; RELA (CORUM) [PMID 14743216, 15782119]; RELB (CORUM) [PMID 14743216, 15782119]; RPL30 (CORUM) [PMID 14743216]; RPL6 (CORUM) [PMID 14743216]; RPS13 (CORUM) [PMID 14743216]; SEC16A (CORUM) [PMID 14743216]; SKP1 (CORUM) [PMID 14743216]; SPAG9 (CORUM) [PMID 14743216]; TNIP1 (CORUM) [PMID 14743216]; TNIP2 (CORUM) [PMID 14743216]; USP2 (CORUM) [PMID 14743216].